GO term: cell cycle G1/S phase transition
Species: Arabidopsis thaliana
Database: Gene Ontology annotations
Description: The cell cycle process by which a cell in G1 phase commits to S phase.
Identifier: GO:0044843
Parent terms: is a cell cycle phase transition
Child terms with annotated genes: G1/S transition of mitotic cell cycle (35)
Aspect: biological process
Evidence codes: IEP expression pattern

Genes annotated directly (1):
- ATG2: involved in, IEP PMID:15689342

Further genes annotated to more specific terms (35):
- AT1G20590 (cyclin)
- CYC1BAT (Cyclin family protein)
- CYC3B (mitotic-like cyclin 3B from Arabidopsi)
- CYCA1;1 (Cyclin A1;1)
- CYCA1;2 (CYCLIN A1;2)
- CYCA2;1 (cyclin a2;1)
- CYCA2;3 (CYCLIN A2;3)
- CYCA2;4 (Cyclin A2;4)
- CYCA3;1 (Cyclin A3;1)
- CYCA3;2 (cyclin-dependent protein kinase 3;2)
- CYCA3;3 (Cyclin A3;3)
- CYCA3;4 (CYCLIN A3;4)
- CYCB1;1 (CYCLIN B1;1)
- CYCB1;3 (CYCLIN B1;3)
- CYCB1;4 (Cyclin B1;4)
- CYCB1;5 (CYCLIN B1;5)
- CYCB2;1 (Cyclin B2;1)
- CYCB2;2 (Cyclin B2;2)
- CYCB2;3 (Cyclin B2;3)
- CYCB2;4 (CYCLIN B2;4)
- CYCB3;1 (cyclin b3;1)
- CYCD1;1 (CYCLIN D1;1)
- CYCD2;1 (Cyclin D2;1)
- CYCD3;1 (CYCLIN D3;1)
- CYCD3;2 (CYCLIN D3;2)
- CYCD3;3 (CYCLIN D3;3)
- CYCD4;1 (CYCLIN D4;1)
- CYCD4;2 (cyclin d4;2)
- CYCD5;1 (cyclin d5;1)
- CYCD6;1 (Cyclin D6;1)
- CYCD7;1 (CYCLIN D7;1)
- CYCJ18 (cyclin J18)
- DPB (Transcription factor DP)
- RBR1 (retinoblastoma-related 1)
- SDS (Cyclin family protein)
